# GO0034453 microtubule anchoring

Organism: Homo sapiens
Source: miEAA, miRWalk GO mature

microRNAs (25):
hsa-miR-18a-3p hsa-mir-31 hsa-miR-33a-5p hsa-miR-29a-3p hsa-miR-30a-5p hsa-miR-17-5p hsa-miR-99b-5p hsa-miR-210-3p hsa-miR-615-3p hsa-miR-1229-3p hsa-miR-16-5p hsa-miR-32-5p hsa-miR-375-3p hsa-miR-423-5p hsa-miR-222-3p hsa-miR-186-5p hsa-miR-149-5p hsa-miR-10b-5p hsa-miR-1301-3p hsa-miR-155-5p hsa-miR-192-5p hsa-let-7a-5p hsa-miR-128-3p hsa-miR-421 hsa-miR-193b-3p
